# M14.5 Gene transcription

Organism: Homo sapiens
Source: BloodGen3 blood transcription modules
Method: co-expression across 16 blood transcriptome conditions

Genes (36):
ATRAID, BANF1, BOLA2, CCT8, CHCHD10, CUTA, EIF3D, EIF3I, EIF3M, GIMAP2, HMGN1, HMGN4, LOC642934, LOC646849, HS.572219, MARCKSL1, MRFAP1L1, NDUFS3, NDUFS8, NGRN, NME1-NME2, NUP62, PAXX, PIGY, POLE3,
PSMG2, RBIS, RING1, RPA2, SAE1, THAP11, TMEM14C, TRA2B, TUBB, XRCC6, ZNF428

Module aggregate: A1
